GO term: heterophilic cell-cell adhesion
Species: Pseudomonas aeruginosa PAO1
Database: Gene Ontology annotations
Description: The attachment of an adhesion molecule in one cell to a nonidentical adhesion molecule in an adjacent cell.
Identifier: GO:0007157
Parent terms: is a cell-cell adhesion
Aspect: biological process
Evidence codes: IDA direct assay

Genes annotated directly (1):
- lecA (PA-I galactophilic lectin): involved in, IDA PMID:16689730
